PMC10971110__F3
Homo sapiens, Harmonizome dataset PFOCR Pathway Figure Associations 2024

Immune response and gene expression through the NF-kB signaling pathway in sepsis (Pathway Figure Optical Character Recognition, )

Study: PMC10971110
Link: https://pfocr.wikipathways.org/figures/PMC10971110__F3.html
Set type: pathway
Association: protein-pathway associations extracted from figures in published literature
Measurement: association by literature curation

Genes (14):
- CD86 (CD86 molecule)
- TLR1 (toll like receptor 1)
- LBP (lipopolysaccharide binding protein)
- TLR5 (toll like receptor 5)
- TLR4 (toll like receptor 4)
- CD40 (CD40 molecule)
- TLR2 (toll like receptor 2)
- CCL2 (C-C motif chemokine ligand 2)
- TLR3 (toll like receptor 3)
- MYD88 (MYD88 innate immune signal transduction adaptor)
- TLR7 (toll like receptor 7)
- TLR9 (toll like receptor 9)
- TLR6 (toll like receptor 6)
- CD80 (CD80 molecule)
